Organism: Homo sapiens
Source: Enrichr library Rummagene transcription factors
Set type: gene sets mined from supplementary tables of open-access papers
Resource: https://rummagene.com/

Genes (47):
AKIRIN1 BMP8A BMP8B CAP1 CITED4 CLDN19 COL9A2 CTPS1 EDN2 ERMAP EXO5 FOXJ3 GUCA2A GUCA2B HEYL HIVEP3 HPCAL4 KCNQ4 MACF1 MFSD2A MYCBP MYCL MYCLP1 NDUFS5 NFYC
NT5C1A OXCT2 P3H1 PABPC4 PPCS PPIE PPT1 RHBDL2 RIMKLA RIMS3 RLF RRAGC SCMH1 SLFNL1 SMAP2 SVBP TMCO2 TRIT1 YBX1 ZFP69 ZMPSTE24 ZMYND12

Gene list: PMC3348545-NIHMS263168-supplement-3.pdf-40-POU3F1 POU3F1
Study: PMC3348545
